Organism: Rattus norvegicus
Source: miEAA, MNDR precursor

microRNAs (3):
- rno-mir-26b
- rno-mir-21
- rno-mir-320

microRNA set: Cardiac hypertension
